# MP_ABNORMAL_CIRCULATING_TRANSFERRIN_LEVEL

Organism: Mus musculus
Source: MSigDB 2026.2.Mm, Mammalian Phenotype Ontology

deviation from the normal concentration in the blood of a plasma protein that reversibly binds and transports iron and other metal ions through the blood to the liver, spleen and bone marrow

Members (24):
- Abcb11 (ATP-binding cassette, sub-family B member 11)
- Bach2 (BTB and CNC homology, basic leucine zipper transcription factor 2)
- Cckbr (cholecystokinin B receptor)
- Ccpg1 (cell cycle progression 1)
- Col11a2 (collagen, type XI, alpha 2)
- Cp (ceruloplasmin)
- Cyp7a1 (cytochrome P450, family 7, subfamily a, polypeptide 1)
- Enam (enamelin)
- Gast (gastrin)
- Idua (iduronidase, alpha-L)
- Ldlr (low density lipoprotein receptor)
- Lrp1b (low density lipoprotein-related protein 1B)
- Ndfip2 (Nedd4 family interacting protein 2)
- Oplah (5-oxoprolinase (ATP-hydrolysing))
- Pepd (peptidase D)
- Piezo1 (piezo-type mechanosensitive ion channel component 1)
- Pkn2 (protein kinase N2)
- Ralgapa2 (Ral GTPase activating protein, alpha subunit 2 (catalytic))
- Slc38a4 (solute carrier family 38, member 4)
- Slc40a1 (solute carrier family 40 (iron-regulated transporter), member 1)
- Tmprss6 (transmembrane serine protease 6)
- Umod (uromodulin)
- Wars1 (tryptophanyl-tRNA synthetase1)
- Wdr45 (WD repeat domain 45)

Exact source: MP:0011892
